decreased actin filament-based movement
Schizosaccharomyces pombe, PomBase single-locus phenotype annotations

A cell phenotype observed in the vegetative growth phase of the life cycle in which actin filament-based movement is decreased. Actin filament-based movement is the movement of organelles or other particles along actin filaments, or sliding of actin filaments past each other, mediated by motor proteins.

Identifier: FYPO:0003526
Synonyms: decreased actin filament-based movement during vegetative growth; reduced actin filament-based movement
Parent terms: is a abnormal actin filament-based movement

Genes whose perturbation gives this phenotype (1):
- myo2 (myosin II heavy chain myo2): myo2-E1 (amino_acid_mutation, Not assayed or wild type, microscopy) PMID:24244528
